increased circulating aldosterone level
Rattus norvegicus, Rat Genome Database, Mammalian Phenotype annotations

increased in the blood concentration of the hormone that is secreted by the adrenal cortex and regulates sodium conservation and potassium secretion in the distal renal tubule

Identifier: MP:0002666
Synonyms: alsosteronism; hyperaldosteronism
Parent terms: is a increased circulating mineralocorticoid level; is a abnormal circulating aldosterone level

Genes whose perturbation gives this phenotype (1):
- Cyp11b2 (cytochrome P450, family 11, subfamily b, polypeptide 2): PMID:11832364
